Set: histamine
Organism: Homo sapiens
Source: Harmonizome dataset GeneRIF Biological Term Annotations
Set type: biological term
Association: gene-biological term associations from literature-supported statements describing functions of genes
Measurement: association by literature curation
A 1H-imidazol-4-yl group substituted at position C-4 by a 2-aminoethyl group. (Chemical Entities of Biological Interest Ontology, CHEBI_18295)

Genes (89):
- MMP9 (matrix metallopeptidase 9)
- CD63 (CD63 molecule)
- APLN (apelin)
- VWF (von Willebrand factor)
- CASP3 (caspase 3)
- DPT (dermatopontin)
- BCR (BCR activator of RhoGEF and GTPase)
- DRD2 (dopamine receptor D2)
- TPT1 (tumor protein, translationally-controlled 1)
- STAT6 (signal transducer and activator of transcription 6)
- MS4A2 (membrane spanning 4-domains A2)
- SLC22A3 (solute carrier family 22 member 3)
- KCNQ2 (potassium voltage-gated channel subfamily Q member 2)
- TRPM4 (transient receptor potential cation channel subfamily M member 4)
- ITGAV (integrin subunit alpha V)
- ORAI1 (ORAI calcium release-activated calcium modulator 1)
- ITGB3 (integrin subunit beta 3)
- KIT (KIT proto-oncogene, receptor tyrosine kinase)
- CTNNB1 (catenin beta 1)
- ENPP3 (ectonucleotide pyrophosphatase/phosphodiesterase 3)
- PRKCA (protein kinase C alpha)
- INPP5D (inositol polyphosphate-5-phosphatase D)
- NGF (nerve growth factor)
- ROCK1 (Rho associated coiled-coil containing protein kinase 1)
- PTGS2 (prostaglandin-endoperoxide synthase 2)
- CHEK1 (checkpoint kinase 1)
- DEFB103B (defensin beta 103B)
- CXCL8 (C-X-C motif chemokine ligand 8)
- SLC29A4 (solute carrier family 29 member 4)
- HVCN1 (hydrogen voltage gated channel 1)
- IGHE (immunoglobulin heavy constant epsilon)
- NOS3 (nitric oxide synthase 3)
- THBS1 (thrombospondin 1)
- AOC1 (amine oxidase copper containing 1)
- SNCA (synuclein alpha)
- GRK2 (G protein-coupled receptor kinase 2)
- TRPC6 (transient receptor potential cation channel subfamily C member 6)
- HRH1 (histamine receptor H1)
- NR4A1 (nuclear receptor subfamily 4 group A member 1)
- KLRK1 (killer cell lectin like receptor K1)
- HRH2 (histamine receptor H2)
- POU5F1 (POU class 5 homeobox 1)
- GABRB1 (gamma-aminobutyric acid type A receptor subunit beta1)
- RELA (RELA proto-oncogene, NF-kB subunit)
- HRH4 (histamine receptor H4)
- HMGB1 (high mobility group box 1)
- IFNL1 (interferon lambda 1)
- TNF (tumor necrosis factor)
- VDR (vitamin D receptor)
- CDH5 (cadherin 5)
- DAO (D-amino acid oxidase)
- GABRB3 (gamma-aminobutyric acid type A receptor subunit beta3)
- CXCL12 (C-X-C motif chemokine ligand 12)
- CRHR1 (corticotropin releasing hormone receptor 1)
- KCNH2 (potassium voltage-gated channel subfamily H member 2)
- MUC5AC (mucin 5AC, oligomeric mucus/gel-forming)
- HNMT (histamine N-methyltransferase)
- PANX1 (pannexin 1)
- IFNG (interferon gamma)
- INPPL1 (inositol polyphosphate phosphatase like 1)
- CSF2 (colony stimulating factor 2)
- CCL11 (C-C motif chemokine ligand 11)
- HRH3 (histamine receptor H3)
- DEFB4A (defensin beta 4A)
- IL13 (interleukin 13)
- PRKCD (protein kinase C delta)
- HDC (histidine decarboxylase)
- DRD3 (dopamine receptor D3)
- VCAM1 (vascular cell adhesion molecule 1)
- PRKACA (protein kinase cAMP-activated catalytic subunit alpha)
- GSK3B (glycogen synthase kinase 3 beta)
- LILRB3 (leukocyte immunoglobulin like receptor B3)
- DRD4 (dopamine receptor D4)
- ADORA2A (adenosine A2a receptor)
- IL4 (interleukin 4)
- POU2F2 (POU class 2 homeobox 2)
- SLC22A2 (solute carrier family 22 member 2)
- PARP1 (poly(ADP-ribose) polymerase 1)
- IL6 (interleukin 6)
- STIM1 (stromal interaction molecule 1)
- VEGFA (vascular endothelial growth factor A)
- LILRA2 (leukocyte immunoglobulin like receptor A2)
- MMP2 (matrix metallopeptidase 2)
- MAPK3 (mitogen-activated protein kinase 3)
- SYK (spleen associated tyrosine kinase)
- PRKG1 (protein kinase cGMP-dependent 1)
- OLR1 (oxidized low density lipoprotein receptor 1)
- LASP1 (LIM and SH3 protein 1)
- TRPC3 (transient receptor potential cation channel subfamily C member 3)
